Organism: Arabidopsis thaliana
Source: Gene Ontology annotations
Aspect: biological process
Evidence codes: IBA biological aspect of ancestor; IEA electronic annotation; IMP mutant phenotype

Genes annotated directly (8):
- AT5G60760 (P-loop containing nucleoside triphosphate hydrolases superfamily protein): acts upstream of or within, IMP PMID:20734061; IMP PMID:21698461
- IPK1 (inositol-pentakisphosphate 2-kinase 1): acts upstream of or within, IMP PMID:16107538; IMP PMID:21698461
- IPK2BETA (inositol polyphosphate kinase 2 beta): acts upstream of or within, IMP PMID:16107538; IMP PMID:21698461
- ITPK1 (Inositol 1,3,4-trisphosphate 5/6-kinase family protein): acts upstream of or within, IMP PMID:21698461
- ITPK4 (inositol 1,3,4-trisphosphate 5/6-kinase 4): acts upstream of or within, IMP PMID:21698461
- Mik (pfkB-like carbohydrate kinase family protein): acts upstream of or within, IMP PMID:21698461 | involved in, IBA; IEA
- MIPS1 (myo-inositol-1-phosphate synthase 1): acts upstream of or within, IMP PMID:18643983
- MIPS2 (myo-inositol-1-phosphate synthase 2): acts upstream of or within, IMP PMID:18643983

GO term: myo-inositol hexakisphosphate biosynthetic process
The chemical reactions and pathways resulting in the formation of phytic acid, myo-inositol hexakisphosphate, a regulator of intracellular signaling, a highly abundant animal anti-nutrient and a phosphate and mineral storage compound in plant seeds.
Identifier: GO:0010264
Synonyms: myo-inositol hexakisphosphate anabolism; myo-inositol hexakisphosphate biosynthesis; myo-inositol hexakisphosphate formation; myo-inositol hexakisphosphate synthesis; phytate biosynthesis; phytate biosynthetic process
Parent terms: is a inositol phosphate biosynthetic process
